# tRNA Aminoacylation

Organism: Rattus norvegicus
Source: Reactome, Enrichment Map gene sets
Note: members projected from human orthologs

Genes (2):
- Ppa1 (inorganic pyrophosphatase 1)
- Ppa2 (inorganic pyrophosphatase 2)

Identifier: R-RNO-379724.1
